# Dph5

Organism: Mus musculus
Source: miEAA, miRTarBase mature

microRNAs (8):
mmu-miR-3097-3p, mmu-miR-329-3p, mmu-miR-3473c, mmu-miR-3473d, mmu-miR-362-3p, mmu-miR-466g, mmu-miR-674-5p, mmu-miR-717
